Disease: Gamma-sarcoglycan-related limb-girdle muscular dystrophy R5
Species: Homo sapiens
Database: Orphanet rare diseases and associated genes
Description: A subtype of autosomal recessive limb-girdle muscular dystrophy characterized by a childhood onset of progressive shoulder and pelvic girdle muscle weakness and atrophy frequently associated with calf hypertrophy, diaphragmatic weakness, and/or variable cardiac abnormalities. Mild to moderate elevated serum creatine kinase levels and positive Gowers sign are reported.
Identifier: ORPHA:353
Parent terms: is a Neuromuscular disease with dilated cardiomyopathy; is a Autosomal recessive limb-girdle muscular dystrophy; is a Qualitative or quantitative defects of gamma-sarcoglycan

Associated genes (1):
- SGCG (sarcoglycan gamma): disease-causing germline mutation(s), PMID:20301582
